Scolopendra subspinipes: curated Gene Ontology annotations
Source: UniProt-GOA
Evidence codes: EXP inferred from experiment

extracellular region (cellular component, GO:0005576)
- I6S7H5 (Putative neurotoxin 1): located in, EXP PMID:22595790
